Therapeutic Target Database, patented-recorded target

Drugs by highest clinical status
Patented: 1-phenyl-1,3,4-triazole derivative 1 (modulator); 1-phenyl-1,3,4-triazole derivative 2 (modulator); 1-phenyl-1,3,4-triazole derivative 3 (modulator)

Function: Retains NFE2L2/NRF2 and may also retain BPTF in the cytosol. Targets PGAM5 for ubiquitination and degradation by the proteasome. Acts as a substrate adapter protein for the E3 ubiquitin ligase complex formed by CUL3 and RBX1 and targets NFE2L2/NRF2 for ubiquitination and degradation by the proteasome, thus resulting in the suppression of its transcriptional activity and the repression of antioxidant response element-mediated detoxifying enzyme gene expression.
Synonyms: Kelch-like protein 19-Nrf2[DLG]; Kelch-like ECH-associated protein 1-Nrf2[DLG]; KLHL19-Nrf2[DLG]; KIAA0132-Nrf2[DLG]; INrf2-Nrf2[DLG]; Cytosolic inhibitor of Nrf2-Nrf2[DLG]
Gene: KEAP1-NFE2L2
Target: Keap1-Nrf2[DLG] PPI (KEAP1-Nrf2 DLG)
